# LL0XNC01-37G1.1

Organism: Homo sapiens
Source: miEAA, NPInter mature

microRNAs (1):
hsa-miR-106a-3p
